Compound: PD178228
Species: Homo sapiens
Database: Probes & Drugs

Targets (5):
- DPP4 (dipeptidyl peptidase 4): biochemical pActivity 7.89
- DPP8 (dipeptidyl peptidase 8): biochemical pActivity 6.75; cellular pActivity 8.51
- FAP (fibroblast activation protein alpha): biochemical pActivity 7.28
- DPP9 (dipeptidyl peptidase 9): biochemical pActivity 7.01; cellular pActivity 9.39
- PREP (prolyl endopeptidase): biochemical pActivity 4.33
